# MP:0003189 fused joints

Organism: Mus musculus
Source: Enrichr library MGI Mammalian Phenotype 2017
Set type: genes associated with a phenotype

Genes (10):
- Bmal1 (basic helix-loop-helix ARNT like 1)
- Gdf6 (growth differentiation factor 6)
- Gdf5 (growth differentiation factor 5)
- Fgfr2 (fibroblast growth factor receptor 2)
- Wnt9a (WNT family member 9A)
- Enpp1 (ectonucleotide pyrophosphatase/phosphodiesterase 1)
- Dnase1l2 (deoxyribonuclease 1-like 2)
- Zap70 (zeta-chain (TCR) associated protein kinase)
- Fgf9 (fibroblast growth factor 9)
- Shh (sonic hedgehog signaling molecule)
